GO term: positive regulation of inflammatory response to antigenic stimulus
Species: Gallus gallus
Database: Gene Ontology annotations
Description: Any process that activates or increases the frequency, rate, or extent of an inflammatory response to an antigenic stimulus.
Identifier: GO:0002863
Synonyms: up regulation of inflammatory response to antigenic stimulus; up-regulation of inflammatory response to antigenic stimulus; upregulation of inflammatory response to antigenic stimulus
Parent terms: is a regulation of inflammatory response to antigenic stimulus; is a positive regulation of inflammatory response; is a positive regulation of immune response
Regulates: positively regulates inflammatory response to antigenic stimulus
Child terms with annotated genes: positive regulation of acute inflammatory response to antigenic stimulus (1)
Aspect: biological process
Evidence codes: IEA electronic annotation

Genes annotated directly (2):
- CHST4 (carbohydrate sulfotransferase 4): involved in, IEA
- CD81 (CD81 molecule): involved in, IEA

Further genes annotated to more specific terms (1):
PARK7
